Organism: Homo sapiens
Source: DisGeNET, all sources
Class: Finding

Score 0.3 or more (4):
- L1CAM (L1 cell adhesion molecule)
- SOD1 (superoxide dismutase 1)
- MSL3 (MSL complex subunit 3)
- TTC19 (tetratricopeptide repeat domain 19)

Score 0.1 to 0.3 (8):
- AMPD2 (adenosine monophosphate deaminase 2)
- KIF1A (kinesin family member 1A)
- KMT2B (lysine methyltransferase 2B)
- ATP6AP2 (ATPase H+ transporting accessory protein 2)
- FARS2 (phenylalanyl-tRNA synthetase 2, mitochondrial)
- ARL6IP1 (ARL6 interacting reticulophagy regulator 1)
- SLC39A14 (solute carrier family 39 member 14)
- FBXO7 (F-box protein 7)

Disease: Gait, Scissors
UMLS: C0231698
